unconventional myosin complex
Homo sapiens, Harmonizome dataset COMPARTMENTS Curated Protein Localization Evidence Scores

A portmanteau term for myosins other than myosin II. (Gene Ontology, GO_0016461)

Set type: cellular component
Association: protein-cellular component associations by integrating evidence from manual literature curation
Measurement: association by literature curation

Genes (8):
MYO9A, MYO1F, MYO1C, MYO6, MYO18B, MYL6, MYL6B, MYO7A
